Organism: Nakaseomyces glabratus CBS 138
Source: Gene Ontology annotations
Aspect: biological process
Evidence codes: IEA electronic annotation; IMP mutant phenotype

Genes annotated directly (1):
- CAGL0C02563g: acts upstream of or within, IEA

Shown not to apply (1):
IRE1

Further genes annotated to more specific terms (2):
- KAR2 (Hsp70 family ATPase KAR2)
- IRE1 (bifunctional endoribonuclease/protein kinase IRE1)

GO term: endoplasmic reticulum unfolded protein response
The series of molecular signals generated as a consequence of the presence of unfolded proteins in the endoplasmic reticulum (ER) or other ER-related stress; results in changes in the regulation of transcription and translation.
Identifier: GO:0030968
Synonyms: ER unfolded protein response; erUPR
Parent terms: is a response to endoplasmic reticulum stress; is a intracellular signal transduction; part of cellular response to unfolded protein
Child terms with annotated genes: IRE1-mediated unfolded protein response (2)
